Organism: Homo sapiens
Source: Rat Genome Database Pathway Ontology annotations
Evidence codes: EXP inferred from experiment

Genes annotated directly (1):
- ACE (angiotensin I converting enzyme): EXP from SMPDB

Pathway: quinapril pharmacokinetics pathway
The pathway of processing - absorption, distribution, metabolism or elimination - of quinapril, an ACE inhibitor. Quinapril is a prodrug that is converted to its active  metabolite, quinaprilat, in the liver. Genetic variations can result in changes in the availability of the drug.
Identifier: PW:0001714
Parent terms: is a ACE inhibitor pharmacokinetics pathway; is a quinapril drug pathway
